Organism: Mus musculus
Source: Enrichr library ChEA 2022
Set type: target genes near binding peaks of a transcription factor in ChIP experiments
Resource: https://maayanlab.cloud/chea3/

Genes (1695):
Aaas, Aars2, Aarsd1, Aasdh, Abcb8, Abce1, Abcf3, Abhd13, Abt1, Abtb1, Acad11, Acad9, Acbd6, Acin1, Aco2, Acp2, Acsf3, Actl6a, Actn1, Actr6, Adam23, Adar, Adat1, Adat2, Adat3,
Adhfe1, Afap1l1, Agbl5, Aggf1, Agrp, Ahcyl1, Ahsa1, Aifm3, Aip, Aldh3b1, Aldh6a1, Aldh7a1, Alg1, Alg11, Alg3, Alg8, Alkbh1, Alkbh3, Alox12, Amdhd2, Anapc10, Anapc2, Anapc5, Angel2, Ankfy1,
Ankib1, Ankle2, Ankra2, Ankrd11, Ankrd13c, Ankrd42, Ankrd49, Ankrd54, Ankzf1, Ano6, Ap1g1, Ap1m1, Ap2b1, Ap3s1, Ap3s2, Ap4e1, Apbb3, Apc2, Apoa5, Aptx, Araf, Arfgap1, Arfgap2, Arfgef2, Arfrp1,
Arhgef7, Arid3c, Arl1, Arl6ip4, Arl6ip6, Arl8b, Armc1, Armc8, Armc9, Arpc3, Arpc4, Arpc5l, Arsk, Arv1, Asb15, Asb3, Asb6, Atad3a, Atad5, Atf2, Atf6, Atg12, Atg16l1, Atg2b, Atg4b,
Atg5, Atg7, Atg9a, Atp13a1, Atp6v0a1, Atp6v0b, Atp6v0c, Atp6v0d1, Atp6v1c1, Atp6v1d, Atp6v1g2, Atp6v1h, Atp7b, Atpaf2, Rad54l, Auh, Aup1, Aurka, Aurkaip1, B3galt6, B4galt7, B9d1, Bag1, Bag5, Banp,
Bbs1, Bbs2, Bcas3, Bccip, Bckdha, Bcs1l, Bdp1, Becn1, Bfar, Birc2, Blcap, Blmh, Bloc1s1, Bms1, Bnip1, Bola2, Brca2, Brd8, Brf2, Brms1, Brpf1, Brwd1, Btbd9, Bud13, Bud31,
Bysl, C1d, C1qbp, C8g, Cabin1, Cables2, Cacna1a, Cacna1d, Cacybp, Calr, Camta2, Cant1, Capn10, Caprin1, Capza1, Cpb2, Casp2, Cbll1, Cbr4, Ccdc106, Ccdc124, Ccdc142, Ccdc17, Ccdc28b, Ccdc43,
Ccdc57, Ccdc59, Ccdc86, Ccnc, Ccnk, Ccnt1, Cct4, Cct6a, Cct6b, Cct8, Cd81, Cdadc1, Cdc123, Cdc16, Cdc23, Cdc37, Cdc50a, Cdca2, Cdca5, Cdca8, Cdipt, Cdk10, Cdk5rap1, Cdk5rap2, Cdk7,
Cdkal1, Cebpz, Cenpk, Cenpl, Cenpn, Cenpp, Cenpt, Cep63, Cfdp1, Chchd1, Chchd2, Chchd5, Chd4, Chd9, Chic1, Chmp1b, Chmp5, Chmp6, Chmp7, Chrng, Chuk, Ciao1, Ciapin1, Cirbp, Cks2,
Clasp1, Clasp2, Clcc1, Clcn3, Clcn7, Clns1a, Clptm1, Clptm1l, Cltb, Cnot1, Cnpy4, Cntd1, Coasy, Cog2, Cog4, Cog7, Cog8, Commd2, Commd4, Commd5, Commd6, Commd9, Copb2, Cope, Cops2,
Cops5, Cops6, Cops7a, Cops7b, Cops8, Copz1, Coq2, Coq4, Coq5, Coq6, Coq9, Cox10, Cox15, Cox17, Cox18, Cox19, Cox4i1, Cox5b, Cox6b1, Cox6c, Cox7a2, Cox7a2l, Cox8a, Cpne9, Cpsf1,
Cpsf3, Crbn, Cript, Crnkl1, Cryz, Csde1, Csnk2b, Cspp1, Cstf1, Cstf2t, Ctcf, Ctdp1, Ctns, Ctsa, Ctsd, Cuedc2, Cul4a, Cutc, Cwc15, Cwf19l1, Cwf19l2, Cyb561, Cyb5d2, Ahrr, Dad1,
Dalrd3, Dapk3, Dars2, Dbnl, Dbt, Dcp1a, Dctn3, Dctn4, Dctn5, Dcun1d5, Ddb1, Ddost, Ddx1, Ddx10, Ddx18, Ddx19a, Ddx19b, Ddx21, Ddx23, Ddx24, Ddx25, Ddx27, Ddx28, Ddx31, Ddx41,
Ddx46, Ddx47, Ddx49, Ddx5, Ddx51, Ddx52, Ddx55, Ddx56, Dedd2, Derl2, Dffb, Dguok, Dhdds, Dhodh, Dhps, Dhx16, Dhx29, Dhx30, Dhx33, Dhx36, Dhx38, Dhx40, Dhx8, Diablo, Dimt1,
Dlat, Dmap1, Dmxl2, Dnaaf19, Dnaja3, Dnajb11, Dnajb6, Dnajc11, Dnajc14, Dnajc19, Dnajc2, Dnajc24, Dnajc30, Dnajc7, Dnajc8, Dnali1, Dnase1l1, Dnttip1, Dnttip2, Dohh, Dolk, Dolpp1, Dph1, Dph2, Dph3,
Dph5, Dpm1, Dpm2, Dpp3, Dpp7, Dpp8, Dpp9, Dpy19l4, Drg2, Dtx1, Dtymk, Dus1l, Dvl2, Eaf1, Eaf2, Eapp, Ears2, Ebi3, Ecd, Ece2, Edc4, Eef1b2, Eef2, Eefsec, Eeig1,
Efcab7, Eftud2, Egln2, Eif2a, Eif2b1, Eif2b2, Eif2b3, Eif2b4, Eif2b5, Eif2d, Eif2s1, Eif3c, Eif3d, Eif3f, Eif3g, Eif3h, Eif3i, Eif3k, Eif3m, Eif4a3, Eif4e2, Eif5, Eif5a, Eif6, Elac2,
Elmod2, Elp2, Elp3, Eme1, Emg1, Ep400, Epn1, Eral1, Ercc3, Ercc8, Ergic2, Erlin2, Esf1, Espl1, Exoc1, Exoc3, Exoc5, Exoc7, Exoc8, Exosc1, Exosc2, Exosc3, Exosc4, Exosc5, Exosc7,
Exosc9, Eya3, Faf1, Fahd1, Fahd2a, Fam114a2, Fam161b, Fam162a, Fancd2, Fars2, Farsa, Farsb, Fastk, Fastkd2, Fastkd5, Fau, Fbxl12, Fbxl15, Fbxl18, Fbxo15, Fbxo45, Fbxw2, Fbxw5, Fbxw8, Fbxw9,
Fcf1, Fen1, Fibp, Fis1, Fkbp1a, Fkbpl, Fktn, Flad1, Fndc4, Foxk1, Foxred1, Fpgt, Frg1, Ftsj3, Fubp3, Gabpb1, Gale, Galk2, Galns, Gan, Ganc, Gapdhs, Gatc, Gdf9, Gfm1,
Ghitm, Gins4, Gk5, Gle1, Glo1, Glod4, Glrx5, Gls2, Gmeb2, Gmppb, Gmpr2, Gnal, Gnl2, Gnpat, Gnptg, Golga1, Golga3, Golga7, Gorasp2, Gosr1, Gosr2, Gpaa1, Gpam, Gpatch1, Gpatch3,
Gpatch4, Gpbp1l1, Gpd1, Gpkow, Gpn1, Gpn3, Gpr107, Gps2, Grin2d, Grn, Grpel1, Grpel2, Grwd1, Gsc2, Gtf2f2, Gtf2h1, Gtf2h2, Gtf2h3, Gtf2h5, Gtf3c2, Gtf3c3, Gtf3c4, Gtf3c5, Gtpbp10, Gtpbp3,
Gtpbp4, Gtpbp6, Gtse1, Guf1, Guk1, Gys1, Hagh, Harbi1, Hars2, Hdac10, Heatr1, Heatr6, Hemk1, Herc4, Hexa, Hgs, Hif1an, Higd2a, Hint2, Hint3, Hmgcl, Hmmr, Hnrnpul2, Hook2, Hp1bp3,
Hps4, Hps5, Hsd17b1, Hspa14, Hspa4, Hspa5, Htra2, Htt, Hus1, Idh3b, Idh3g, Ift172, Ift20, Ift38, Ift52, Ift56, Ift88, Igbp1, Ighmbp2, Ik, Immt, Imp4, Impdh2, Ing4, Ing5,
Ino80b, Inpp5b, Inpp5k, Ints1, Ints2, Ints3, Ints4, Ints5, Ipo11, Ipo8, Ipo9, Iqcb1, Iqcc, Iscu, Isg20l2, Isy1, Itfg2, Itgb1bp1, Itgb3bp, Jarid2, Jmjd4, Jmjd8, Jrk, Jund, Kank3,
Kat5, Katnb1, Kbtbd4, Kctd10, Kctd2, Kctd3, Kctd5, Kctd9, Kif15, Kif20a, Kif22, Kif2c, Kif3b, Kif9, Kin, Klc4, Klhdc4, Klhl12, Klhl17, Klhl18, Klhl20, Kptn, Krit1, Krr1, Kti12,
L3mbtl2, Lamb2, Lamp1, Lars2, Las1l, Dld, Leng8, Lias, Lig4, Lin52, Lin7c, Llph, Lman1, Lman2, Lmbr1, Lmf2, Lonp1, Loxl3, Lrpprc, Lrrc14, Lrrc24, Lrrc28, Lrrc40, Lrrc46, Lrrc47,
Lrrc49, Lrrc57, Lrriq3, Lrwd1, Lsg1, Lsm2, Lsm3, Lsm5, Lsm7, Lsm8, Luc7l, Lyar, Lyrm2, Lyrm4, Lysmd1, Lzic, Lztr1, Madcam1, Maf1, Bap1, Magoh, Magohb, Man1b1, Man2c1, Manbal,
Map3k11, Map3k12, Map3k7, Map4k1, Mapk8ip3, Mapkapk5, Mastl, Maz, Mbd3, Mbip, Mbtps1, Mcee, Mcm3ap, Mcm8, Mcoln1, Mcrs1, Mcts1, Mcts2, Mdh1b, Mdn1, Mecr, Med1, Med17, Med18, Med20,
Med22, Med23, Med24, Med26, Med27, Med28, Med31, Med4, Med6, Med9, Metap2, Metrn, Mettl5, Mettl6, Mettl9, Mfap3, Mff, Mfn2, Mfsd1, Mfsd11, Mgst3, Mis12, Mitd1, Mknk1, Mkrn2,
Mkrn3, Mlx, Mlycd, Mmaa, Mmab, Mmachc, Mnat1, Morn1, Morn4, Mphosph10, Mpp4, Mpv17, Mpz, Mpzl2, Mpzl3, Mrpl1, Mrpl10, Mrpl12, Mrpl13, Mrpl15, Mrpl16, Mrpl18, Mrpl2, Mrpl20, Mrpl21,
Mrpl22, Mrpl27, Mrpl28, Mrpl3, Mrpl30, Mrpl32, Mrpl35, Mrpl37, Mrpl39, Mrpl4, Mrpl41, Mrpl43, Mrpl44, Mrpl45, Mrpl46, Mrpl47, Mrpl48, Mrpl49, Mrpl52, Mrpl53, Mrpl55, Mrpl9, Mrps10, Mrps11, Mrps15,
Mrps17, Mrps18a, Mrps18b, Mrps18c, Mrps2, Mrps21, Mrps22, Mrps23, Mrps27, Mrps30, Mrps31, Mrps34, Mrps35, Mrps5, Mrps9, Mrrf, Mrto4, Mst1, Mta2, Mta3, Mtbp, Mtch2, Mtf1, Mtf2, Mtg1,
Mthfsd, Mtif2, Mtmr10, Mtmr14, Mtmr2, Mtmr9, Mto1, Mtx1, Mul1, Mvk, Mybbp1a, Myg1, Myl6, Myl6b, Mynn, Mysm1, Nacc1, Nagpa, Napa, Napg, Nat10, Nbn, Ncapd3, Ncaph2, Ncbp2,
Ndc80, Ndel1, Ndor1, Ndrg4, Ndufa1, Ndufa10, Ndufa2, Ndufa5, Ndufa7, Ndufa9, Ndufaf1, Ndufaf2, Ndufb10, Ndufb3, Ndufb5, Ndufb6, Ndufb8, Ndufb9, Ndufs1, Ndufs2, Ndufs3, Ndufs4, Ndufs6, Ndufs7, Ndufs8,
Ndufv1, Necap2, Nedd8, Nek1, Nek4, Nek9, Neurl2, Nfkbil1, Nfs1, Nfx1, Ngrn, Nif3l1, Nip7, Nipa2, Nipsnap1, Nit1, Nkap, Nkiras2, Nmb, Nme1, Nme3, Nme6, Nmnat1, Nmt1, Nob1,
Noc3l, Noc4l, Nol10, Nol11, Nol12, Nol6, Nol7, Nol8, Nol9, Nosip, Npc2, Nploc4, Nr1h2, Nras, Nrbf2, Nsfl1c, Nsl1, Nsmce2, Nsun2, Nsun3, Nsun4, Nsun5, Nsun6, Nthl1, Nubp1,
Nudcd2, Nudt1, Nudt15, Nudt5, Nuf2, Nufip1, Nup107, Nup133, Nup153, Nup155, Nup160, Nup188, Nup214, Nup37, Nup43, Nup54, Nup85, Nup93, Nutf2, Nvl, Nxf1, Nxt1, Ociad1, Ogfod2, Opa1,
Ormdl2, Os9, Osbpl7, Osbpl8, Osbpl9, Otub1, Otud5, Otud6b, Ovca2, Oxnad1, Pacrgl, Pacsin3, Pak1ip1, Palb2, Parg, Park7, Parp2, Parp3, Pask, Pcid2, Pcna, Pcnp, Pcp2, Pcsk4, Pdap1,
Pdcd11, Pdcd2, Pdcd2l, Pdcd7, Pde4dip, Pdpk1, Pdss1, Pdss2, Pdxdc1, Pef1, Pelp1, Pepd, Pes1, Pex12, Pex13, Pex14, Pex16, Pex19, Pex3, Pex6, Pfdn1, Pfdn2, Pfdn5, Pgam5, Pigf,
Pggt1b, Pgs1, Phax, Phb2, Phf10, Phf20, Phf23, Phf5a, Phf7, Pick1, Pigb, Pigc, Pigg, Pigk, Pigm, Pigo, Pigq, Pigt, Pigu, Pigz, Pik3c3, Pik3r2, Pin1, Pip5k1b, Pitpna,
Pitpnm2, Plaa, Pld3, Plekhm3, Plod3, Plvap, Pmf1, Pmm2, Pmpca, Pnldc1, Pno1, Pnpla7, Pnpt1, Podxl2, Pofut2, Poldip2, Pole3, Polh, Poln, Polr1a, Polr1b, Polr1c, Polr2b, Polr2c, Polr2e,
Polr2f, Polr2g, Polr2i, Polr2j, Polr2k, Polr3a, Polr3b, Polr3c, Polr3f, Polr3k, Pom121, Pomp, Pomt1, Pop4, Pop7, Ppan, Pphln1, Ppid, Ppie, Ppig, Ppil3, Ppil4, Ppm1g, Ppp1r10, Ppp1r11,
Ppp1r1b, Ppp1r7, Ppp1r8, Ppp2r2d, Ppp4c, Ppt1, Ppwd1, Prelid1, Prkacb, Prkg1, Prkrip1, Prmt7, Prodh, Prpf31, Prpf40a, Prpf6, Prpf8, Prrg2, Prrt2, Psd, Psenen, Pskh1, Psma1, Psma2, Psma6,
Psmb1, Psmb2, Psmb3, Psmb4, Psmb6, Psmb7, Psmc2, Psmc3, Psmc4, Psmc5, Psmd12, Psmd13, Psmd2, Psmd3, Psmd4, Psmd5, Psmd6, Psmd7, Psmd8, Psmd9, Psme3, Psmf1, Psmg1, Psmg3, Psph,
Ptcd2, Ptcd3, Ptpn11, Ptpn21, Ptpn23, Puf60, Pura, Purb, Pus1, Pus10, Pus3, Pwp1, Pwp2, Pygo2, Pyroxd1, Qpctl, Rab24, Rab2b, Rab40b, Rabep2, Rabgap1, Rad1, Rad17, Rad23a, Rad52,
Rad54l2, Ranbp1, Ranbp10, Ranbp6, Rap2a, Rars2, Raver1, Rbak, Rbbp5, Rbck1, Rbl2, Rbm15, Rbm17, Rbm18, Rbm19, Rbm22, Rbm28, Rbm3, Rbm34, Rbm42, Rbm6, Rbm7, Rbm8a, Rbpms, Rbx1,
Rccd1, Rce1, Rchy1, Recql4, Recql5, Renbp, Rer1, Rexo1, Rexo4, Rfc4, Rfwd3, Rgl2, Riok1, Riok2, Rmnd1, Rmnd5b, Rnaseh1, Rnasek, Rnf115, Rnf123, Rnf151, Rnf166, Rnf167, Rnf168, Rnf181,
Rnf185, Rnf220, Rnf25, Rnf40, Romo1, Rpap1, Rpl14, Rpl18, Rpl18a, Rpl19, Rpl23, Rpl27, Rpl3, Rpl4, Rpl9, Rplp0, Rpp14, Rpp30, Rprd1b, Rps16, Rps18, Rps19bp1, Rps2, Rps21, Rps28,
Rps5, Rps6, Rps6ka2, Rps6kb1, Rps6kb2, Rps7, Rpusd2, Rpusd4, Rrm1, Rrp1, Rrp12, Rrp15, Rrp1b, Rrp7a, Rrp9, Rrs1, Rsl1d1, Rspry1, Rtel1, Rundc1, Ruvbl1, Ruvbl2, Rwdd2b, Rxrb, Samd10,
Samm50, Sap30bp, Sar1a, Sar1b, Sart1, Sart3, Sass6, Sbds, Sbno2, Scamp4, Scand1, Scfd1, Scfd2, Scnm1, Scrib, Scrn3, Sdad1, Sdf2, Sdf4, Sdhb, Sdhc, Sdhd, Sec11a, Sec13, Sec14l2,
Sec16a, Sec22b, Sec23b, Sec23ip, Sec24c, Sec61a1, Sec61g, Secisbp2, Senp1, Senp2, Senp3, Senp5, Sepsecs, Serac1, Serinc1, Serinc4, Serp1, Setd3, Setd6, Sf3a3, Sf3b3, Sf3b5, Sft2d1, Sgsm2, Sh2d3c,
Sharpin, Shc1, Shpk, Sir2l1, Sirt3, Sirt7, Skap1, Slc10a3, Slc15a4, Rfc1, Dda1, Slc25a11, Slc25a16, Slc25a19, Slc25a26, Slc25a32, Slc25a44, Slc31a1, Slc33a1, Slc35a3, Slc35a4, Slc35b1, Slc35e1, Slc38a7, Slc39a13,
Slc39a6, Slc39a7, Slc4a1ap, Rft1, Slc5a6, Slc7a6os, Slc9a8, Slu7, Smarcad1, Smcr8, Smg7, Smn1, Smndc1, Smpd4, Smu1, Smyd4, Snapc2, Snapc3, Snapc4, Snapc5, Snf8, Snip1, Snrpa1, Snrpb2, Snrpc,
Snrpd1, Snrpd2, Snrpd3, Snrpg, Snx17, Snx20, Spag7, Spcs2, Sphk2, Spns1, Spred2, Spryd4, Sptlc1, Srd5a1, Srfbp1, Srp14, Srp19, Srp68, Srp9, Srrd, Ss18l1, Ssbp1, Ssna1, Ssr2, Ssr4,
Ssu72, St13, St7l, Stard3, Stk11, Stk11ip, Stk16, Stk36, Stoml2, Stt3a, Stub1, Stx12, Stx16, Stx18, Stx8, Sumf1, Sumf2, Sumo1, Sumo3, Supt5, Supt6, Supt7l, Supv3l1, Surf1, Surf2,
Surf6, Syf2, Syvn1, Taf1, Taf11, Taf12, Taf1c, Taf2, Taf3, Taf5l, Taf6, Taf7, Taf8, Taf9, Tapbp, Tarbp2, Tars2, Tas1r1, Tatdn1, Tax1bp3, Tbc1d15, Tbc1d19, Tbc1d22a, Tbc1d23, Tbc1d7,
Tbc1d9b, Tbcb, Tbccd1, Tbl3, Tbp, Tbrg4, Tcf25, Tcf4, Tchp, Tctn2, Tet2, Tfip11, Tfpt, Tgds, Tgfbrap1, Tgoln2, Thap1, Thap4, Thap7, Thbs3, Thoc1, Thoc3, Thoc5, Thumpd1, Thumpd3,
Timm22, Timm23, Timm44, Timm50, Timm8b, Timm9, Tm9sf4, Tmco1, Tmco6, Tmed10, Tmed2, Tmed4, Tmed9, Tmem101, Tmem126a, Tmem126b, Tmem127, Tmem128, Tmem139, Tmem147, Tmem167b, Tmem168, Tmem179b, Tmem183a, Tmem186,
Tmem208, Tmem216, Tmem222, Tmem39a, Tmem41b, Tmem69, Tmem87a, Tmub1, Tnfaip1, Tnfsf13, Tnfsfm13, Tnks, Tnpo2, Tnpo3, Tomm22, Tomm5, Tomm6, Tomm7, Tomt, Top3a, Top3b, Topbp1, Tor1a, Tor1aip1, Tor2a,
Tox4, Tpd52l2, Tpp1, Tpp2, Tpr, Trap1, Trappc10, Trappc2l, Trappc3, Trappc5, Triap1, Trim11, Trim39, Trim50, Trip4, Trip6, Trit1, Trmt1, Trmt2a, Trmt5, Trmt6, Trmu, Trnt1, Trpm5, Trub1,
Trub2, Tsc2, Tsfm, Tsg101, Tsn, Tsnaxip1, Tsr1, Tsr2, Tssc4, Ttc1, Ttc13, Ttc23, Ttc27, Ttc38, Ttc4, Ttc9c, Ttll13, Ttyh1, Tubd1, Tufm, Tut1, Twf1, Txn2, Txndc12, Txnl1,
Txnl4a, Txnl4b, Tyw1, Tyw2, Tyw3, U2af1l4, U2af2, Uba5, Ubac1, Ubac2, Ube2g2, Ube2j2, Ube2z, Ube3b, Ube4a, Ubfd1, Ubiad1, Ubl5, Ubn1, Ubox5, Ubqln1, Ubr1, Ubxn1, Ubxn2a, Ufm1,
Uhmk1, Unc45a, Upf1, Uqcrfs1, Uqcrq, Urb2, Urm1, Uros, Ushbp1, Usp16, Usp19, Usp30, Usp33, Usp38, Usp39, Usp48, Usp8, Uspl1, Utp14a, Utp15, Uxt, Vac14, Vamp1, Vkorc1, Vma12,
Vma22, Vpreb1a, Vps11, Vps13b, Vps18, Vps25, Vps26b, Vps28, Vps33a, Vps33b, Vps35, Vps41, Vps45, Vps4b, Vps52, Vps53, Vps72, Vta1, Vti1a, Wbp11, Wdfy3, Wdr13, Wdr18, Wdr24, Wdr27,
Wdr36, Wdr4, Wdr45, Wdr46, Wdr48, Wdr53, Wdr70, Wdr74, Whr1, Wnk4, Xab2, Xpc, Xpnpep3, Xpo4, Xpo5, Xrcc1, Xrcc2, Xrcc5, Xrn1, Yars2, Yif1a, Yipf2, Yipf3, Yipf4, Yipf6,
Yme1l1, Yy1, Zbtb17, Zbtb26, Zbtb3, Zbtb40, Zbtb45, Zbtb48, Zbtb5, Zbtb6, Zbtb9, Zc3h13, Zc3h18, Zc3h3, Zc3hc1, Zcchc10, Zcchc17, Zcchc4, Zcrb1, Zdhhc16, Zdhhc3, Zdhhc4, Zdhhc6, Zdhhc7, Zer1,
Zfand2a, Pex1, Zfp64, Zfpl1, Zfyve26, Zfyve27, Zgpat, Zkscan1, Zkscan5, Zmat2, Zmpste24, Zmym6, Znhit1, Znhit3, Zpbp, Zscan12, Zswim1, Zswim3, Zzef1, Zzz3

Gene set: JARID1A 20064375 ChIP-Seq MESCs Mouse
Study: PMID:20064375
